thyroid dyshormonogenesis 5
Homo sapiens, Rat Genome Database disease ontology annotations

A familial thyroid dyshormonogenesis that has material basis in homozygous or compound heterozygous mutation in DUOXA2 on chromosome 15q21.1.

Identifier: DOID:0112184
Synonyms: congenital hypothyroidism due to dyshormonogenesis, 5; DUOXA2-related condition; genetic defect in thyroid hormonogenesis 5; TDH5; THYROGLOBULIN SYNTHESIS DEFECT
Parent terms: is a autosomal recessive disease; is a familial thyroid dyshormonogenesis
Evidence codes: EXP inferred from experiment; IAGP association of genotype and phenotype

Genes annotated directly (1):
- DUOXA2 (dual oxidase maturation factor 2): EXP from CTD; IAGP from OMIM; IAGP from ClinVar PMID:18042646; 2 more
